Organism: Homo sapiens
Source: Enrichr library Rummagene transcription factors
Set type: gene sets mined from supplementary tables of open-access papers
Resource: https://rummagene.com/

Genes (286):
SYTL2, GP1BA, PODN, SLC25A43, GRIA4, CCDC170, EPHA6, UNC13D, SMDT1, HECW1, CFAP69, CYSLTR2, TMEM200C, KLHL32, CLSTN2, MYBPH, OSGEPL1, MANSC1, IMPA1, MGST2, NME5, NCALD, ELOVL7, KPNA7, SLC4A5,
GRIN3A, ELFN2, SHC4, KIFC1, HTR7, MSTN, FREM1, CYP2D7, ANKRD2, AMPH, SLC4A9, AGA, CACHD1, NDUFA6, CD79B, PPEF1, NSG2, GAS6, CDH11, OGDHL, CTSE, RBP7, AVPR1B, IFI27L1, SPARCL1,
BMPR1B, PTN, FAM131B, NUGGC, EDNRB, UGT1A10, MAMDC2, KCNC2, PHKA2, SPOCK3, SPTBN5, UGT1A7, PFKFB4, B3GNT4, SLC4A11, NCKAP5, PLD5, ENO2, NWD2, PLXNB2, TSHB, ZNF692, ST6GAL2, PLEKHG4, ANKRD13B,
SLC5A9, IL17RD, AMER2, CWH43, MYH15, OTULIN, ASTN2, RGL1, TTC8, KLHDC8A, ENKUR, REEP4, ELAPOR2, LAMP5, FNDC1, EEIG2, IGSF3, IL6, IGLL5, ELL2, CDKN2A, RASSF7, RIMS4, PRR16, LDLRAD3,
PLCXD1, GLDC, HRH3, ATRNL1, TMEM120A, EPHA10, IL1RAPL2, RASAL1, KRT9, SGCE, MOCOS, STBD1, GPC1, MICA, PLPPR3, CD300LG, SLC2A5, ST6GALNAC3, CCDC177, H3C15, DOK7, FBP1, TOR3A, IFT140, TMEM130,
THNSL1, JAM2, COLQ, COL11A1, SYT9, ERBB4, HS1BP3, ZPBP2, MCM9, GALNT16, TMC3, SPON1, IRX4, LY86, ARHGEF26, MGAT5B, HAVCR1, SWSAP1, TRIL, H3C14, IFI27L2, MB, PDE1A, CIITA, GABRP,
POLG2, CDH20, VLDLR, KCNK12, EVC2, DLEC1, CAPN3, LPXN, CALHM1, TUBA1A, MAL2, CAPS2, FST, TMEM65, SSTR3, CCNG1, KCNIP1, GPNMB, PRTG, HPGDS, COCH, FZD6, CDH2, P2RY2, ARHGAP40,
ASB12, INKA2, TENM4, ABTB3, AGTR2, METTL8, RYR2, GPR15, MMP27, ACO1, DNER, TP53I11, CNGA3, INSC, PTER, LXN, NPBWR1, AGMO, RIPK3, PECAM1, AMHR2, GALK1, STYXL1, PDZRN3, DPYSL3,
FABP4, RAP1GAP, CYP2D6, CAPG, PIEZO2, SPOCK1, TMEM121B, N4BP2L1, MUC1, SORBS2, NPAS3, DSG4, FREM2, NDP, JCHAIN, UGGT2, CDKL5, CRYGN, ATP10D, XCR1, GJC2, STK32C, SEC14L3, CCDC191, HSD17B2,
SSX2IP, CRX, CLCN1, ERFE, GAD2, GPR18, SLC11A1, MICB, RAB3B, BEND6, SERPINI1, CIP2A, PLA1A, MATN4, DUSP18, PRDM6, LMO7, CPXM2, SPATA17, EDAR, PYGO1, VWA5A, UGT1A8, MMP23B, CPQ,
IFT22, CHMP4C, ARL6, TENT5C, EFCC1, IGLL1, CHN2, CPS1, KRT10, CCR2, XRCC4, NKX6-1, PLA2G4F, UNC13C, LRRN1, HTR1F, GCNT2, CABP7, GPR141, CCDC66, UGT1A9, NAAA, CALB2, SLC35F2, REEP1,
PRMT8, FBLN7, CAMKK1, H3C13, IFI27, ZAR1, TMEM237, SLC1A3, KIF26A, UNC80, TIMD4

Gene set: PMC6754502-41598 2019 50051 MOESM3 ESM.xlsx-Br To Fay Heat LPS-Gene Symbol IRF6
Study: PMC6754502
